nicotinate phosphoribosyltransferase activity
Drosophila melanogaster, Gene Ontology annotations

Catalysis of the reaction: nicotinate + 5-phospho-alpha-D-ribose 1-diphosphate + ATP + H2O = nicotinate beta-D-ribonucleotide + ADP + phosphate + diphosphate.

Identifier: GO:0004516
Parent terms: is a ligase activity, forming carbon-nitrogen bonds
Aspect: molecular function
Evidence codes: IBA biological aspect of ancestor; IDA direct assay; IEA electronic annotation; ISS sequence or structural similarity

Genes annotated directly (1):
- Naprt (Nicotinate phosphoribosyltransferase): enables, IDA PMID:36476387; IEA; ISS; IBA
